# negative regulation of cell growth

Organism: Caenorhabditis elegans
Source: Gene Ontology annotations
Aspect: biological process
Evidence codes: IMP mutant phenotype

Any process that stops, prevents, or reduces the frequency, rate, extent or direction of cell growth.

Genes annotated directly (2):
- sax-1 (Serine/threonine-protein kinase sax-1): involved in, IMP PMID:10982409
- egl-4 (cGMP-dependent protein kinase;cGMP-dependent protein kinase egl-4): involved in, IMP (happens during WBls:0000041; occurs in intestine; occurs in hypodermis; occurs in body wall muscle cell) PMID:12571101

Further genes annotated to more specific terms (11):
- png-1 (Peptide-N(4)-(N-acetyl-beta-glucosaminyl)asparagine amidase)
- ppm-2 (putative protein phosphatase 2C T23F11.1)
- fsn-1 (F-box/SPRY domain-containing protein 1)
- vhp-1 (Tyrosine-protein phosphatase vhp-1;protein-tyrosine-phosphatase)
- efa-6 (Exchange factor for Arf-6)
- slt-1 (Slit homolog 1 protein)
- glo-4 (X-linked retinitis pigmentosa GTPase regulator homolog)
- unc-40 (Netrin receptor unc-40)
- clec-38 (C-type lectin domain-containing protein 38)
- unc-119 (Protein unc-119)
- rpm-1 (E3 ubiquitin-protein ligase rpm-1)

Identifier: GO:0030308
Synonyms: down regulation of cell growth; down-regulation of cell growth; downregulation of cell growth
Parent terms: is a regulation of cell growth; is a negative regulation of growth; is a negative regulation of cellular process
Regulates: negatively regulates cell growth
Child terms with annotated genes: negative regulation of axon extension (10); negative regulation of collateral sprouting (2); negative regulation of sprouting of injured axon (3)
